GO term: response to rapamycin
Species: Homo sapiens
Database: Gene Ontology annotations
Description: Any process that results in a change in state or activity of a cell or an organism (in terms of movement, secretion, enzyme production, gene expression, etc.) as a result of a rapamycin stimulus.
Identifier: GO:1901355
Parent terms: is a response to ether; is a response to alcohol; is a response to ketone; is a response to nitrogen compound
Child terms with annotated genes: cellular response to rapamycin (4)
Aspect: biological process
Evidence codes: IEA electronic annotation

Genes annotated directly (2):
- FOXP3 (forkhead box P3): involved in, IEA
- HNRNPD (heterogeneous nuclear ribonucleoprotein D): involved in, IEA

Further genes annotated to more specific terms (4):
- AKT1 (AKT serine/threonine kinase 1)
- GOLPH3 (golgi phosphoprotein 3)
- HNF1A (HNF1 homeobox A)
- LARP1 (La ribonucleoprotein 1, translational regulator)
